patents
Homo sapiens, Harmonizome dataset GeneRIF Biological Term Annotations

Set type: biological term
Association: gene-biological term associations from literature-supported statements describing functions of genes
Measurement: association by literature curation

Genes (7):
APOC3 BDNF CD14 ERBB2 FGF1 FLT1 VEGFA
